phosphatidylinositol bisphosphate binding (GO:1902936)
Caenorhabditis elegans, WormEnrichr library GO Molecular Function AutoRIF

Set type: genes linked to the term through PubMed papers that mention both

Genes (16):
gtl-1, rab-35, daf-2, rme-1, daf-16, sdpn-1, pfn-3, gon-2, pfn-2, arf-6, pfn-1, gsnl-1, ehbp-1, rab-10, pbo-4, age-1
